Gene set: PROTEASOME INHIBITOR
Species: Homo sapiens
Database: Harmonizome dataset DGIdb Drug Targets 2026
Link: https://dgidb.org/results?searchType=drug&searchTerms=PROTEASOME INHIBITOR
Set type: drug
Association: protein-drug associations by data aggregation and curation
Measurement: association by data aggregation

Genes (19):
ARNT, PSMD7, PSMD4, CD86, DKK1, HSPB2, GJA1, IL6R, DDIT3, FAS, XIAP, MAPK10, TGFB1, BIRC5, IL2, MYC, CSF2, PIK3CB, HIF1A
